Organism: Homo sapiens
Source: Harmonizome dataset GO Biological Process Annotations 2023
Set type: biological process
Association: gene-biological process associations from curated gene annotations
Measurement: association by literature curation

Genes (22):
- AHSG (alpha 2-HS glycoprotein)
- ASPN (asporin)
- BCOR (BCL6 corepressor)
- CCL3 (C-C motif chemokine ligand 3)
- CCR1 (C-C motif chemokine receptor 1)
- ECM1 (extracellular matrix protein 1)
- ENPP1 (ectonucleotide pyrophosphatase/phosphodiesterase 1)
- FGF23 (fibroblast growth factor 23)
- GAS6 (growth arrest specific 6)
- GREM1 (gremlin 1, DAN family BMP antagonist)
- HEY1 (hes related family bHLH transcription factor with YRPW motif 1)
- HEY2 (hes related family bHLH transcription factor with YRPW motif 2)
- NOS3 (nitric oxide synthase 3)
- NOTCH1 (notch receptor 1)
- PTK2B (protein tyrosine kinase 2 beta)
- ROCK1 (Rho associated coiled-coil containing protein kinase 1)
- ROCK2 (Rho associated coiled-coil containing protein kinase 2)
- SOX9 (SRY-box transcription factor 9)
- SRGN (serglycin)
- STATH (statherin)
- TGFB1 (transforming growth factor beta 1)
- TRPM4 (transient receptor potential cation channel subfamily M member 4)

Set: negative regulation of biomineral tissue development
Any process that stops, prevents, or reduces the frequency, rate or extent of biomineral tissue development, the formation of hard tissues that consist mainly of inorganic compounds. (Gene Ontology, GO_0070168)
Link: http://amigo.geneontology.org/amigo/term/GO_0070168
